sensory perception of bitter taste
Macaca mulatta, Gene Ontology annotations

The series of events required to receive a bitter taste stimulus, convert it to a molecular signal, and recognize and characterize the signal. This is a neurological process.

Identifier: GO:0050913
Synonyms: bitter taste perception
Parent terms: is a sensory perception of taste
Child terms with annotated genes: detection of chemical stimulus involved in sensory perception of bitter taste (35)
Aspect: biological process
Evidence codes: IEA electronic annotation

Genes annotated directly (2):
- CALHM1 (calcium homeostasis modulator 1): involved in, IEA
- RGS21 (regulator of G protein signaling 21): involved in, IEA

Further genes annotated to more specific terms (35):
- TAS2R3 (taste 2 receptor member 3)
- LOC693777 (taste receptor type 2 member 43)
- TAS2R13 (taste 2 receptor member 13)
- LOC693643 (taste receptor type 2 member 20)
- TAS2R38 (taste 2 receptor member 38)
- TAS2R60 (taste 2 receptor member 60)
- TAS2R5 (taste 2 receptor member 5)
- TAS2R16 (taste 2 receptor member 16)
- RTP1 (receptor transporter protein 1)
- RTP2 (receptor transporter protein 2)
- RTP5 (receptor transporter protein 5 (putative))
- RTP3 (receptor transporter protein 3)
- TAS2R14 (taste 2 receptor member 14)
- LOC704388
- TAS2R42 (taste 2 receptor member 42)
- TAS2R1 (taste 2 receptor member 1)
- LOC693892 (taste receptor type 2 member 31-like)
- LPO (lactoperoxidase)
- TAS2R39 (taste 2 receptor member 39)
- LOC693513 (taste receptor type 2 member 50)
- TAS2R7 (taste 2 receptor member 7)
- TAS2R41 (taste 2 receptor member 41)
- TAS2R40 (taste 2 receptor member 40)
- TAS2R10 (taste 2 receptor member 10)
- TAS2R8 (taste 2 receptor member 8)
- AZGP1 (alpha-2-glycoprotein 1, zinc-binding)
- LOC694161 (taste receptor type 2 member 43)
- CA6 (carbonic anhydrase 6)
- RTP4 (receptor transporter protein 4)
- TAS2R46 (taste receptor, type 2, member 46)
- TAS2R4 (taste 2 receptor member 4)
- GNAT2 (G protein subunit alpha transducin 2)
- PIGR (polymeric immunoglobulin receptor)
- PIP (prolactin induced protein)
- TAS2R9 (taste 2 receptor member 9)
